Organism: Xenopus tropicalis
Source: Gene Ontology annotations
Aspect: biological process
Evidence codes: IBA biological aspect of ancestor

Genes annotated directly: involved in, IBA (5):
- LOC100488177
- LOC100488486 (microfibril-associated glycoprotein 4-like)
- fbln5 (fibulin 5)
- mfap4.2 (microfibril associated protein 4 gene 2)
- efemp2 (EGF containing fibulin extracellular matrix protein 2)

GO term: elastic fiber assembly
Assembly of the extracellular matrix fibers that enables the matrix to recoil after transient stretching.
Identifier: GO:0048251
Synonyms: elastic fibre assembly; elastin fiber assembly; elastin fibre assembly
Parent terms: is a extracellular matrix assembly; is a supramolecular fiber organization
